# nephrotic syndrome type 26

Organism: Xenopus tropicalis
Source: Alliance of Genome Resources disease annotations
Evidence codes: IEA electronic annotation

A familial nephrotic syndrome characterized by onset of proteinuria in the first months or years of life that has material basis in homozygous or compound heterozygous mutation in the LAMA5 gene on chromosome 20q13.

Associated genes (1):
- lama5 (laminin subunit alpha 5): implicated via orthology, IEA based on LAMA5 (Hsa), Lama5 (Mmu)

Identifier: DOID:0061193
Synonyms: NEPHROTIC SYNDROME, IIA 26; NPHS26
Parent terms: is a autosomal recessive disease; is a familial nephrotic syndrome
